myelin assembly
Canis lupus familiaris, Gene Ontology annotations

The process in which the wraps of cell membrane that constitute myelin are laid down around an axon in the central or peripheral nervous system.

Identifier: GO:0032288
Synonyms: myelin sheath assembly
Parent terms: is a cellular component assembly involved in morphogenesis; part of myelination
Child terms with annotated genes: paranodal junction assembly (1); central nervous system myelin formation (2)
Aspect: biological process
Evidence codes: IBA biological aspect of ancestor; IEA electronic annotation

Genes annotated directly (2):
- PMP22 (peripheral myelin protein 22): involved in, IBA
- MBP (myelin basic protein): involved in, IEA

Further genes annotated to more specific terms (3):
- MIOS (meiosis regulator for oocyte development)
- CD9 (CD9 molecule)
- TENM4 (teneurin transmembrane protein 4)
